Organism: Caenorhabditis elegans
Source: Gene Ontology annotations
Aspect: biological process
Evidence codes: IBA biological aspect of ancestor; IMP mutant phenotype

Genes annotated directly (3):
- bam-2 (Neurexin-related protein bam-2): involved in, IBA
- clk-1 (NADPH-dependent 3-demethoxyubiquinone 3-hydroxylase, mitochondrial): involved in, IMP PMID:10202142
- nrx-1 (Neurexin-3-beta): involved in, IBA

Further genes annotated to more specific terms (11):
eat-4, glr-1, hpo-9, mak-1, nipa-1, npr-1, rab-6.2, seb-3, slo-1, sol-1, unc-22

GO term: adult behavior
Behavior in a fully developed and mature organism.
Identifier: GO:0030534
Synonyms: adult behavioral response to stimulus; adult behaviour; adult behavioural response to stimulus
Parent terms: is a behavior
Child terms with annotated genes: adult locomotory behavior (8); behavioral response to ethanol (3)
